Set: septopallidal transition area
Species: Mus musculus (genes given as human orthologs)
Database: Harmonizome dataset Allen Brain Atlas Adult Mouse Brain Tissue Gene Expression Profiles
Set type: tissue
Association: gene-tissue associations by differential expression of gene across tissues
Measurement: gene expression by in situ hybridization

High expression (511):
HYAL2, MCCC2, KLHL7, MCHR1, CCDC146, PTPN5, COL6A1, PDYN, SERTAD4, GPR149, UPB1, GABRG3, OR1I1, ATP5MF-PTCD1, ITK, FLRT3, POU3F4, C5AR2, SYTL5, SRSF7, CA11, ZCRB1, SERPINA9, JPH4, GRM7,
ROBO1, TOX4, TMTC2, TRERF1, AKAP1, WFS1, PPP1R2, FNDC11, GNB4, CHUK, RNASEL, NETO1, PENK, GPANK1, RXRG, SNX25, GNAL, NR2C1, MBIP, DRD3, PHKA1, KCNQ5, DZIP1L, GUCY1A1, KRT15,
KLHL10, GRM3, ADCY5, TRAT1, INTS10, EFHC2, PDE10A, ST8SIA3, OPRK1, WNT2, TAC1, ERLIN1, RBM28, PPP1R1B, ADAM12, TRANK1, KLHL29, TMOD1, REM2, LHX9, RGS9, DDX5, WNT16, PLAA, SVBP,
GPR6, SLC26A3, HSCB, ADORA2A, MAP2, MAP2K1, CACNA2D3, CHMP1B, GPR83, STARD5, GPR88, LRRC38, PRSS36, RIC8B, KHDRBS1, DRD1, NUFIP2, CSMD3, CHRM4, TIFA, SAMD12, GPRIN3, SGCZ, FHIP2B, SH2D5,
WDCP, PLA2G3, SPTBN4, BCL11B, TBXA2R, TOMM70, RAB40B, ADAMTS18, ALCAM, GPBP1L1, LOC646862, UNC79, PUS10, CDHR3, TCERG1L, SHKBP1, ITGB1BP1, CHRNA2, CARTPT, SESN3, TEDC1, PRRC2C, DXO, ZBTB20, MYT1L,
PIWIL2, DGUOK, KCNA5, RPS6KA4, DPY19L3, CRISP2, CHMP2A, PIK3CG, PNMA2, ITM2C, AEBP2, CRYBG3, RARB, TBC1D10C, APEX2, ELMOD1, LZTS3, SCMH1, RGS9BP, TXNDC16, ZSWIM6, KAZN, NDRG4, CD53, LHX6,
GNG7, GRK1, DRD2, PCDHB12, AREL1, SLC4A3, RPS6KA2, TMEM88, MMP7, MED16, RMDN1, PCDHGA10, PLCL2, INF2, CYP3A7, SMPD3, ALDH1B1, NLRP9, CNTROB, TESC, HNRNPH1, STRN, IVNS1ABP, TMTC1, STK11,
CFAP70, HIRIP3, PHLDA1, DGAT2, SMAD4, POLD1, C17orf58, RGS20, ADD2, RCVRN, SERPINB2, FKBP1A, HACL1, FILIP1, LMOD3, SPATA13, PCDH8, ARPC1A, H2AZ2, TRIM59, NT5DC1, RASD2, PHC1, SLC43A3, CNTNAP2,
SMTN, FGF6, ERCC8, SOX8, HNRNPC, LIPT1, ARX, PTTG1IP, DCAF13, TEAD4, RPS6KA5, RGS2, ZNF595, MED28, METTL2A, CCDC6, VAV1, CPSF3, KDM5A, CALN1, CHTF8, WFDC9, SLC41A1, CTC1, MRTFA,
FAAP20, CDK17, TBC1D8, ACY1, MARK2, MEIS2, PARD3, FXYD4, TJAP1, ALG10, DCX, RNPEP, CCDC187, U2SURP, MAN1A1, AQP7, CARHSP1, ORC5, BCO1, TBC1D16, TRAIP, TENT2, SGCD, LRRC63, ZNRF1,
C1QA, SLC35D3, PRKD1, ZSCAN20, FAM114A2, DHFR, OR5A1, SF3B1, SLMAP, GTF3C1, POU2F3, SLC30A2, FBLIM1, MCM3AP, CDC42EP3, KCNA4, LINGO3, TMEM131L, IL17B, METTL9, CDX4, CLEC4D, GAD2, TMOD3, CYRIA,
QSOX2, ZNF839, CACNA1E, CLIP4, SYDE2, OTOF, MORN1, FUBP3, MN1, PPP1R9A, LENEP, POLR2D, ZEB1, PITPNM2, DLG2, CYB561D1, KCNIP2, WNT8A, BBS10, PRKCH, MMP23B, GRIN1, RAP2B, ABL2, DLX6,
GUCY1B1, KPNA7, EVPL, GCNT3, XRN2, NEU3, HOXA10, CPNE5, CACTIN, GAD1, PELI1, IFT74, PIERCE2, SMG5, GALNT4, NHEJ1, SPAG11B, VCPKMT, ACSM5, OSBPL8, DCT, PWP1, ISL1, DGKB, YLPM1,
CBR3, ITGAL, LRATD1, SMARCA1, STRIP2, BCR, TWF1, BAZ1A, C1QTNF3, LAMC3, ZC3H11A, LRRC8D, DMBT1, GAREM1, BSND, TACR1, USP50, SPOCK3, GORASP1, TCF21, CFAP74, C1QC, ZBED3, CHAD, SIGIRR,
ADISSP, RASGRP2, HNRNPL, NTRK1, KBTBD11, ZP2, ACBD4, SYNDIG1L, TBX2, CPLX4, ACTN1, STK26, SHISA7, FGD6, NUP93, PCK1, BPIFB1, PCDHGA9, CD79B, POLR3B, TENM4, PTGES, DDX17, SIPA1L1, HMGN1,
NPY1R, AADAT, AADAC, PES1, CRELD1, TRIQK, DDX52, RBM12B, PGC, FAM110B, TIAM2, DGKH, TATDN3, AGER, DHX40, ZNF513, LRRC40, LPL, CEBPD, CINP, DOK3, POGLUT2, XPC, DUS4L, MALT1,
FANCD2OS, THAP7, SPATA2L, CNOT6L, ZFYVE21, ELAPOR1, PLEKHA5, KCNJ2, SCARA5, DPP4, IPPK, PDE7B, NFKBID, IFIT1B, OR52I2, ZNG1A, GPRASP3, NPAS2, SFI1, DOCK10, MAP6D1, SBF2, GABBR1, TTLL4, LMCD1,
OR6S1, GRIA1, PDE8B, CEBPE, TIAL1, ISG20, SLTM, YTHDF2, E2F3, CACNA1H, SFPQ, C1orf53, MPLKIP, INSRR, UGGT2, DERL3, STK10, C6orf62, MAN2B1, KDM3A, CDO1, HIP1R, CXADR, DEPDC7, CHST15,
SMURF2, GTSF1L, BTG3, CNIH4, CRYM, SLC2A9, EED, HSD17B10, PEBP4, ATF7IP, TYW1, PDPK1, CA1, PSMC3IP, ZBTB2, GLIPR1L2, CPSF7, NAT10, USP30, STXBP2, LGALS9B, MCM4, TNRC6B, FCHO1, ANKLE1,
DPPA2, INSYN2A, SOWAHA, CRIP1, CNTNAP3, PRKAR2B, ZBTB38, OC90, TSC22D1, LYPD1, SMC5, SRD5A2, HTR1B, ANKRD45, ACTL6B, NAA40, TP53RK, RTL3, FGF8, RAB27B, SLC25A14, PCDHA9, TRIP6, RRAGD, MESP1,
PPP1R26, EXOSC5, MBNL2, KLHL5, P3H4, ARHGEF9, ENOX2, PKP4, ZBED5, FAR1, SSBP4

Low expression (527):
MRPL52 SACK1E STYK1 ZBTB6 NEK3 HSH2D TBC1D25 ZIC3 SPIN4 TBC1D1 LIG3 NRN1 VPS13A ACACA ARFIP1 MARCHF1 PARD6A SCFD2 APBA1 ZCCHC2 TSEN2 MRPS34 HTRA2 TLL1 CPEB1
ARMC3 POGLUT1 PDGFA ZNF8 GPATCH2 FBXO16 AK8 MRRF FOXR2 NPNT MPDZ UPP1 DDX59 ZFP37 DHX29 CSNK1D CDK5RAP2 MYO7A KRT8 ALLC POLR1C FDXR NOX3 RBFA DNAH7
RAB11A SLC2A2 DOK7 GLI2 TLE6 INPP5E EFR3A KDM4C DAPK3 DRG2 FAM228B LAMP1 POLR3K CYB5R1 KREMEN2 YPEL4 HTR2B LRRCC1 DARS1 NOL10 SCEL LAX1 IFI35 PLCXD3 AMPH
COLGALT2 RAB2B ARAP2 DAB2 IQUB LIMK1 ANGPT1 ADORA1 C1orf115 CLK3 CCDC191 BDH2 ZMAT2 NFIC MEDAG FAM13C GNAT1 BEND6 GIMAP6 TMEM216 PEPD PSMC3 AHNAK2 TAF6L SEPTIN3
CD36 HDAC1 HMBOX1 SEC23A PPFIBP2 FNDC4 LCN8 PRKAA1 ERICH6 DUOX1 SLC30A3 ITGA6 NMNAT1 TTLL7 ADCY4 AIFM3 CAMTA2 SGMS2 TUT4 MROH9 ALDH7A1 CDKN3 MAST1 RNF130 ATP13A2
FOXI2 FBXO48 YEATS4 GSDMA AP1G2 SH3GL2 TAF12 LMAN2 CISD3 GTPBP3 CLASP1 FKTN TTN KICS2 CCDC186 GRM8 MBD1 KCNRG MET FBXO27 FADS3 SLC2A6 INA PALM2AKAP2 MAPKAPK2
KLHL26 CCND3 CDR2 ETNK2 TRIM14 C2CD2 DOK4 ODF2 PIGG DDX56 TMTC3 UNCX ELP4 SEPTIN7 MAGEE2 PLA2G7 MRPS24 SSTR5 FBLN5 GABBR2 KIF1A RORA INHBB CWF19L2 BCL9
CPXCR1 XPO4 SPIRE1 TDRD9 ZNF580 HAS3 RUSC2 LRRC8B ILRUN PARP16 TRIM50 UBXN11 NAT2 ZBBX HES2 SRP19 KRTAP15-1 TAS1R2 RHOBTB1 HS3ST1 ZBTB4 TDP2 KCNH7 DSTN STK39
SHISA4 STARD10 DHX37 SPG11 FRMPD1 CHCHD7 ARHGAP9 ANKRD34C EDEM3 OR56A3 STARD6 TMEM255B LEPR INSR C1orf56 PSD4 GAL3ST4 TASL IL12A PSMB3 SELE CYREN SPNS2 RC3H1 CEP72
CHGB ADPRHL1 NAXE KLC2 RAB10 POLR2A GLS2 UIMC1 FAAH SAMM50 TEKT5 ANKRD35 ARAP1 C10orf88 ZNF18 DDX20 EI24 CRIPT CDON CD70 ZNF665 UBAP1 KIF13B PTPN3 ALOX5
AFAP1 WDR89 KLHDC2 OR7C2 KPNA1 DNAJC6 AIRIM TTC19 TGFBRAP1 SQLE CTTN ASCC3 EMC10 COX6B1 FAM8A1 UBASH3B MID1 CRKL GNS GAS6 GGPS1 TELO2 NUDT17 RAC3 ZNF260
EML4 ELAVL1 TSPAN12 ERI1 ABCA5 SYNGR1 ANKS1A MREG SLC4A5 CDK5 RALGAPA1 SH2B2 KIF1C PDIA4 TUBA3E RWDD1 TLR1 EFR3B GNAS PTPN14 VTI1A HEPH PI15 SOAT2 MYBPC1
PAPLN CDA MICU3 KCNJ3 NECTIN1 FBLN7 EPHB2 LRWD1 HYCC2 SLC9A9 SRP54 LSMEM1 NANOG SLITRK1 ZDHHC21 MMP19 SLC25A36 VGLL4 NCOR2 NELL1 SATB2 PHF20 CD164L2 HIPK2 SLC6A4
ZYX PSMC6 PSMD2 RANBP3 ABLIM1 NID1 CFAP299 MIPOL1 EIF4B GLB1 FSTL3 ICMT DOCK9 GLRX3 ALPI NELFB RAMAC RARRES1 MRGPRF MSANTD1 SKP2 NSRP1 CISD1 FMC1 UBE2Q1
ACKR4 HOXB2 ST3GAL3 RGS18 DYNC2I1 NIF3L1 SCML4 RECQL4 GLT8D2 DDX25 ARL1 QTMAN LTBP3 DYNC1I1 MTUS2 TNS1 SLC27A3 CHEK2 SERPINA3 HMGCLL1 KRT6B UBE2D2 ZNF585A EPG5 ABCB8
USP44 KRT73 OTOR RND3 NUDT22 PTPRK BICD1 BMP5 CFAP52 AOC2 GPR84 ST3GAL6 ITGA1 ELL2 IFNB1 TRIOBP FERMT3 CIBAR1 RHOU OLFM1 SYN1 RNF217 SYP MAEA RAB38
SNF8 BICDL1 IFT81 CAMSAP1 ANKRD16 EEF1AKMT1 TBATA ZC3HAV1L GNPTAB BCAP31 NAT9 RTEL1 ZNF608 CNOT2 ERCC3 HCN1 ARL8B PNPT1 IGSF23 SPTLC3 SHPRH PIRT ARSA FAM234A HEXD
USP18 FBXW8 GOLT1A DDHD2 SPRYD7 NCKIPSD GFER FOXRED2 APBB2 FNDC10 CDK14 AK7 HERC2 MRPL33 PRPF8 PRSS58 KRT1 GBF1 ARHGEF25 USP14 CHP1 HK1 ACKR1 COQ10A SPA17
ARL8A ZFP2 MCTS1 URB2 RDH5 YEATS2 ARHGAP35 POLRMT PLXDC1 HSD17B7 SLC22A4 CELSR1 SYT13 ELOA FOXK2 BBS1 PGS1 MAPK13 ING3 ATOSB SNCB SRI FASTKD1 CPEB3 SYVN1
EXOG SLC16A6 MTCH2 WARS1 LRFN2 PDLIM4 NUDT5 PTPDC1 ZSWIM8 OR52B2 LRRIQ3 PLSCR5 OTOA MTFP1 SCAPER KCNQ2 EMID1 AOAH ZKSCAN3 FEZ2 RTP4 JDP2 CEP192 LRBA OR52J3
LAMC2 MMAA ACOX2 SRL DPCD TNFRSF1A IHO1 CNTRL INHBE LDHD CDK16 RNASEH2B PI4K2A SNAP91 C2CD3 TRMT10B HELB VPS26C SSNA1 H1-6 SPATA4 RBMX PGPEP1 POPDC1 RXYLT1
IFNA4 TOMM22
